# FBXL19

Organism: Homo sapiens
Source: miEAA, miRTarBase mature

microRNAs (40):
- hsa-miR-1306-5p
- hsa-miR-1909-3p
- hsa-miR-193b-3p
- hsa-miR-2355-5p
- hsa-miR-3153
- hsa-miR-3154
- hsa-miR-3179
- hsa-miR-3652
- hsa-miR-3679-3p
- hsa-miR-376a-5p
- hsa-miR-423-3p
- hsa-miR-4290
- hsa-miR-4430
- hsa-miR-4505
- hsa-miR-4651
- hsa-miR-4687-5p
- hsa-miR-4713-5p
- hsa-miR-5787
- hsa-miR-608
- hsa-miR-6132
- hsa-miR-615-3p
- hsa-miR-625-5p
- hsa-miR-629-3p
- hsa-miR-6722-3p
- hsa-miR-6732-5p
- hsa-miR-6733-5p
- hsa-miR-6739-5p
- hsa-miR-6752-5p
- hsa-miR-6793-3p
- hsa-miR-6795-5p
- hsa-miR-6798-5p
- hsa-miR-6836-5p
- hsa-miR-6842-3p
- hsa-miR-6842-5p
- hsa-miR-6867-3p
- hsa-miR-6887-5p
- hsa-miR-7110-5p
- hsa-miR-7113-3p
- hsa-miR-744-5p
- hsa-miR-92a-3p
